Pathway: Congenital Bile Acid Synthesis Defect Type III
Species: Rattus norvegicus
Database: PathWhiz, Enrichment Map gene sets
Identifier: PW000193
Note: members projected from human orthologs

Genes (17):
- Acox2 (acyl-CoA oxidase 2)
- Akr1c1 (aldo-keto reductase family 1, member C1)
- Akr1d1 (aldo-keto reductase family 1, member D1)
- Amacr (alpha-methylacyl-CoA racemase)
- Baat (bile acid CoA:amino acid N-acyltransferase)
- Ch25h (cholesterol 25-hydroxylase)
- Cyp27a1 (cytochrome P450, family 27, subfamily a, polypeptide 1)
- Cyp39a1 (cytochrome P450, family 39, subfamily a, polypeptide 1)
- Cyp46a1 (cytochrome P450, family 46, subfamily a, polypeptide 1)
- Cyp7a1 (cytochrome P450 family 7 subfamily A member 1)
- Cyp7b1 (cytochrome P450 family 7 subfamily B member 1)
- Cyp8b1 (cytochrome P450 family 8 subfamily B member 1)
- Hsd17b4 (hydroxysteroid (17-beta) dehydrogenase 4)
- Hsd3b7 (hydroxy-delta-5-steroid dehydrogenase, 3 beta- and steroid delta-isomerase 7)
- Lipa (lipase A, lysosomal acid type)
- Scp2 (sterol carrier protein 2)
- Slc27a5 (solute carrier family 27 member 5)
